GO term: maintenance of epithelial cell apical/basal polarity
Species: Sus scrofa
Database: Gene Ontology annotations
Description: The maintenance of the apicobasal polarity of an epithelial cell.
Identifier: GO:0045199
Parent terms: is a maintenance of apical/basal cell polarity; is a establishment or maintenance of epithelial cell apical/basal polarity
Aspect: biological process
Evidence codes: IEA electronic annotation; ISS sequence or structural similarity

Genes annotated directly (1):
- CRB2 (crumbs cell polarity complex component 2): involved in, ISS (occurs in germinal neuroepithelium); IEA
